Organism: Rattus norvegicus
Source: Alliance of Genome Resources disease annotations
Evidence codes: IEA electronic annotation

Associated genes (2):
- Als2 (alsin Rho guanine nucleotide exchange factor ALS2): implicated via orthology, IEA based on ALS2 (Hsa), Als2 (Dme), Als2 (Mmu)
- Als2cl (ALS2 C-terminal like): implicated via orthology, IEA based on Als2 (Dme)

Disease: amyotrophic lateral sclerosis type 2
An amyotrophic lateral sclerosis that has material basis in mutation in the alsin gene on chromosome 2.
Identifier: DOID:0060194
Synonyms: ALS2; amyotrophic lateral sclerosis 2; AMYOTROPHIC LATERAL SCLEROSIS TYPE 2, JUVENILE; juvenile amyotrophic lateral sclerosis 2
Parent terms: is a Juvenile Amyotrophic Lateral Sclerosis
